Organism: Gallus gallus
Source: Gene Ontology annotations
Aspect: biological process
Evidence codes: IEA electronic annotation

Genes annotated directly: involved in, IEA (16):
- BMP4 (bone morphogenetic protein 4)
- BMPR1A (bone morphogenetic protein receptor type 1A)
- BMPR2 (bone morphogenetic protein receptor type 2)
- FGF8 (fibroblast growth factor 8)
- GATA6 (GATA binding protein 6)
- ISL1 (ISL LIM homeobox 1)
- LRP2 (LDL receptor related protein 2)
- NKX2-5 (NK2 homeobox 5)
- NRP2 (neuropilin 2)
- PARVA (parvin alpha)
- SEMA3C (semaphorin 3C)
- SMAD6 (SMAD family member 6)
- TBX2 (T-box transcription factor 2)
- TBX20 (T-box 20)
- TGFB2 (transforming growth factor beta 2)
- ZFPM2 (zinc finger protein, FOG family member 2)

GO term: outflow tract septum morphogenesis
The process in which the anatomical structures of the outflow tract septum are generated and organized. The outflow tract septum is a partition in the outflow tract.
Identifier: GO:0003148
Parent terms: is a cardiac septum morphogenesis; part of outflow tract morphogenesis
